# corticotropin-releasing hormone receptor activity

Organism: Sus scrofa
Source: Gene Ontology annotations
Aspect: molecular function
Evidence codes: IBA biological aspect of ancestor

Combining with corticotropin-releasing hormone and transmitting the signal to initiate a change in cell activity.

Genes annotated directly (1):
- CRHR1 (corticotropin releasing hormone receptor 1): enables, IBA

Identifier: GO:0043404
Synonyms: adrenocorticotropin-releasing hormone receptor activity; corticotropin-releasing factor receptor activity; CRF receptor activity; CRH receptor activity
Parent terms: is a signaling receptor activity
